# cytoplasmic side of lysosomal membrane

Organism: Macaca mulatta
Source: Gene Ontology annotations
Aspect: cellular component
Evidence codes: IBA biological aspect of ancestor; IEA electronic annotation

The leaflet of the lysosomal membrane that faces the cytoplasm, including any protein embedded in, attached to, or peripherally associated with it.

Genes annotated directly (6):
- BORCS5 (BLOC-1 related complex subunit 5): is active in, IBA | located in, IEA
- LITAF (lipopolysaccharide induced TNF factor): is active in, IBA
- CDIP1 (cell death inducing p53 target 1): is active in, IBA | located in, IEA
- LITAFD (LITAF domain containing): is active in, IBA
- LOC106995642: is active in, IBA
- NPC1 (NPC intracellular cholesterol transporter 1): is active in, IEA

Identifier: GO:0098574
Synonyms: external leaflet of lysosomal membrane; external side of lysosomal membrane
Parent terms: is a cytoplasmic side of membrane; part of lysosomal membrane
